muscle cell of proboscis muscle 13
Drosophila melanogaster, Alliance of Genome Resources curated wild-type expression

Any muscle cell (FBbt:00005074) that is part of some proboscis muscle 13 (FBbt:00058801).

Identifier: FBbt:00003277
Synonyms: dorsal salivary muscle cell; muscle cell of gracilis; muscle cell of proboscis muscle m13; muscle cell of salivary pump muscle 13
Parent terms: is a rostrum muscle cell; part of proboscis muscle 13

Genes expressed here (2):
- Octbeta2R (Octopamine beta2 receptor): (adult stage, in situ reporter) PMID:25743690
- SERCA (Sarco/endoplasmic reticulum Ca(2+)-ATPase): (adult stage, RNA in situ) PMID:7575407
